# Congenital cataract-severe neonatal hepatopathy-global developmental delay syndrome ORPHA:521432

Organism: Homo sapiens
Source: Enrichr library Orphanet Augmented 2021
Set type: genes associated with a disease
Resource: http://www.orphadata.org/

Genes (101):
- ABCE1 (ATP binding cassette subfamily E member 1)
- ACACA (acetyl-CoA carboxylase alpha)
- ACAT2 (acetyl-CoA acetyltransferase 2)
- ACSL3 (acyl-CoA synthetase long chain family member 3)
- AK4 (adenylate kinase 4)
- ARL1 (ARF like GTPase 1)
- CALU (calumenin)
- CAND1 (cullin associated and neddylation dissociated 1)
- CANX (calnexin)
- CAPRIN1 (cell cycle associated protein 1)
- CCDC47 (coiled-coil domain containing 47)
- CCT2 (chaperonin containing TCP1 subunit 2)
- CD276 (CD276 molecule)
- CLDN12 (claudin 12)
- CLTC (clathrin heavy chain)
- COPB2 (coat protein complex I subunit beta 2)
- CSE1L (chromosome segregation 1 like)
- CYB5B (cytochrome b5 type B)
- CYP51A1 (cytochrome P450 family 51 subfamily A member 1)
- DHCR24 (24-dehydrocholesterol reductase)
- DHCR7 (7-dehydrocholesterol reductase)
- EIF2S1 (eukaryotic translation initiation factor 2 subunit alpha)
- ELOVL6 (ELOVL fatty acid elongase 6)
- EPRS1 (glutamyl-prolyl-tRNA synthetase 1)
- FADS1 (fatty acid desaturase 1)
- FDFT1 (farnesyl-diphosphate farnesyltransferase 1)
- FDPS (farnesyl diphosphate synthase)
- GCSH (glycine cleavage system protein H)
- GFPT1 (glutamine--fructose-6-phosphate transaminase 1)
- GGH (gamma-glutamyl hydrolase)
- GLO1 (glyoxalase I)
- GNPNAT1 (glucosamine-phosphate N-acetyltransferase 1)
- HACD3 (3-hydroxyacyl-CoA dehydratase 3)
- HMGB3 (high mobility group box 3)
- HMGCR (3-hydroxy-3-methylglutaryl-CoA reductase)
- HMGCS1 (3-hydroxy-3-methylglutaryl-CoA synthase 1)
- HSD17B12 (hydroxysteroid 17-beta dehydrogenase 12)
- HSP90AB1 (heat shock protein 90 alpha family class B member 1)
- HSP90B1 (heat shock protein 90 beta family member 1)
- HSPA9 (heat shock protein family A (Hsp70) member 9)
- HSPD1 (heat shock protein family D (Hsp60) member 1)
- IARS1 (isoleucyl-tRNA synthetase 1)
- IDH1 (isocitrate dehydrogenase (NADP(+)) 1)
- IDI1 (isopentenyl-diphosphate delta isomerase 1)
- IPO7 (importin 7)
- KCTD3 (potassium channel tetramerization domain containing 3)
- KDELR2 (KDEL endoplasmic reticulum protein retention receptor 2)
- LARP4 (La ribonucleoprotein 4)
- LDLR (low density lipoprotein receptor)
- LGR4 (leucine rich repeat containing G protein-coupled receptor 4)
- LMAN1 (lectin, mannose binding 1)
- LRPPRC (leucine rich pentatricopeptide repeat containing)
- MAPK6 (mitogen-activated protein kinase 6)
- MORF4L2 (mortality factor 4 like 2)
- MRPL19 (mitochondrial ribosomal protein L19)
- MRPL3 (mitochondrial ribosomal protein L3)
- MSMO1 (methylsterol monooxygenase 1)
- MTCH2 (mitochondrial carrier 2)
- NARS1 (asparaginyl-tRNA synthetase 1)
- NDFIP2 (Nedd4 family interacting protein 2)
- NLN (neurolysin)
- OLA1 (Obg like ATPase 1)
- PAICS (phosphoribosylaminoimidazole carboxylase and phosphoribosylaminoimidazolesuccinocarboxamide synthase)
- PAIP1 (poly(A) binding protein interacting protein 1)
- PANK3 (pantothenate kinase 3)
- PDIA6 (protein disulfide isomerase family A member 6)
- PGM3 (phosphoglucomutase 3)
- PIR (pirin)
- PRDX1 (peroxiredoxin 1)
- PRKCI (protein kinase C iota)
- PSMD1 (proteasome 26S subunit, non-ATPase 1)
- PSMD14 (proteasome 26S subunit, non-ATPase 14)
- PSPH (phosphoserine phosphatase)
- RAN (RAN, member RAS oncogene family)
- RARS1 (arginyl-tRNA synthetase 1)
- RDH11 (retinol dehydrogenase 11)
- RDX (radixin)
- SC5D (sterol-C5-desaturase)
- SCD (stearoyl-CoA desaturase)
- SELENOI (selenoprotein I)
- SLC30A9 (solute carrier family 30 member 9)
- SLC39A14 (solute carrier family 39 member 14)
- SQLE (squalene epoxidase)
- SSR3 (signal sequence receptor subunit 3)
- STT3A (STT3 oligosaccharyltransferase complex catalytic subunit A)
- TARS1 (threonyl-tRNA synthetase 1)
- TLCD1 (TLC domain containing 1)
- TLCD3A (TLC domain containing 3A)
- TMED2 (transmembrane p24 trafficking protein 2)
- TMEM97 (transmembrane protein 97)
- TMTC3 (transmembrane O-mannosyltransferase targeting cadherins 3)
- TOM1L1 (target of myb1 like 1 membrane trafficking protein)
- TOMM20 (translocase of outer mitochondrial membrane 20)
- TOMM70 (translocase of outer mitochondrial membrane 70)
- TWF1 (twinfilin actin binding protein 1)
- UGDH (UDP-glucose 6-dehydrogenase)
- VDAC1 (voltage dependent anion channel 1)
- XPOT (exportin for tRNA)
- YWHAQ (tyrosine 3-monooxygenase/tryptophan 5-monooxygenase activation protein theta)
- ZDHHC9 (zDHHC palmitoyltransferase 9)
- ZNRF3 (zinc and ring finger 3)
